Set: ctsk
Organism: Homo sapiens
Source: Harmonizome dataset GeneRIF Biological Term Annotations
Set type: biological term
Association: gene-biological term associations from literature-supported statements describing functions of genes
Measurement: association by literature curation
cathepsin K. The protein encoded by this gene is a lysosomal cysteine proteinase involved in bone remodeling and resorption. This protein, which is a member of the peptidase C1 protein family, is predominantly expressed in osteoclasts. However, the encoded protein is also expressed in a significant fraction of human breast cancers, where it could contribute to tumor invasiveness. Mutations in this gene are the cause of pycnodysostosis, an autosomal recessive disease characterized by osteosclerosis and short stature. [provided by RefSeq, Apr 2013] (NCBI Entrez Gene Database, 1513)

Genes (4):
- CTSK (cathepsin K)
- CTSD (cathepsin D)
- CTSH (cathepsin H)
- SOST (sclerostin)
